Organism: Caenorhabditis elegans
Source: Gene Ontology annotations
Aspect: biological process
Evidence codes: IMP mutant phenotype

Genes annotated directly (2):
- sbp-1 (Processed sterol regulatory element binding protein sbp-1): involved in, IMP PMID:19187779
- san-1 (BUB1 N-terminal domain-containing protein): involved in, IMP PMID:14605367

GO term: response to anoxia
Any process that results in a change in state or activity of a cell or an organism (in terms of movement, secretion, enzyme production, gene expression, etc.) as a result of a stimulus indicating a decline in oxygen levels to trace amounts, <0.1%.
Identifier: GO:0034059
Synonyms: response to anoxic stress
Parent terms: is a response to stress; is a response to decreased oxygen levels
